Organism: Sus scrofa
Source: Gene Ontology annotations
Aspect: cellular component
Evidence codes: IBA biological aspect of ancestor; IEA electronic annotation

Genes annotated directly (2):
- CCND1: part of, IEA
- CDK4: part of, IBA; IEA

GO term: cyclin D1-CDK4 complex
A protein complex consisting of cyclin D1 and cyclin-dependent kinase 4 (CDK4). Cyclins are characterized by periodicity in protein abundance throughout the cell cycle. Cyclin-dependent kinases represent a family of serine/threonine protein kinases that become active upon binding to a cyclin regulatory partner.
Identifier: GO:0097128
Parent terms: is a cyclin-dependent protein kinase holoenzyme complex
